Organism: Homo sapiens
Source: miEAA, NPInter precursor

microRNAs (1):
hsa-mir-30c-1

microRNA set: CSF1
